NCOA1 (nuclear receptor coactivator 1) (part 2 of 6)
Homo sapiens, GTRD 20.06

Method: at least one ChIP-seq meta-cluster of the factor in the promoter, -1000 to +100 bp from the transcription start site

Bound genes, continued:
ZZEF1, AL355834.1, OR52A4P, OBSL1, SIM2, SEPTIN7P13, GNB1-DT, FRAS1, RAB19, NAA38, ENSG00000272438, H2AC20, LENG8, WDR26, EWSAT1, TNRC6A, ATP5MC3, ENSG00000278962, ENSG00000272969, KLHL35, PSMG4, MCTS1, SCAND3, GJA5, MAFG,
C19orf12, CCDC127, ZNF232-AS1, AL357033.3, NR2F6, PSD4, TEX264, ASAP3, CCDC22, LIPH, AL390294.1, SOX5, ZNF271P, WDR53P1, FRY, SLC2A1-DT, NXPH3, POU2F3, ACTR1B, ALDH1A2, ABHD12B, MAP3K5, NUDT18, ATG9A, ENSG00000196741,
MED31, ENSG00000280331, LINC01611, ENSG00000259054, FGF12-AS2, SPECC1L, AC020922.4, ENSG00000253633, RAC1, SDF2L1, CYP3A43, KRTAP9-6, RUMY1, RAB5A, MIR1538, BLTP2, RBM47, AC067750.1, NRSN2-AS1, NELFA, ENSG00000254010, TNFAIP6, SLC7A5, AC004771.4, TPM3P9,
DEPP1, ENSG00000259826, LYSMD4, BANP, HERC6, LOC124902537, RPS6KA5, TTC8, PYM1, GOLIM4, ENSG00000229486, USP9X, MRPS31, RASGRF2, PKP4-AS1, SLC36A4, RAB35, CYGB, ZNF141, TRIM39, SNAP91, SLC13A3, STIM1, METTL16, ARID1A,
NRIP3-DT, PDE1B, ENSG00000255054, FTO, LRP11, DUSP22, LINC00703, MCM3AP, AC245014.1, ID2, SRRM5, AP005432.2, SRF, PTPRH, ANGEL1, MRPL37, ENSG00000267396, CYP2R1, DUSP12, SYBU, FBXO43, FURIN, NFIC, NUDT21, DSTYK,
NIBAN1, BTG1, ENSG00000259425, ENSG00000260302, ENSG00000234703, TFR2, ZNF48, C2orf92, SNRPE, ENSG00000259564, RNA5SP327, ENSG00000265342, ENSG00000196826, PML, GALNT6, ZNF589, ENSG00000159239, SLC50A1, RNF186-AS1, SLC68A2P, TINF2, RAB11FIP5, AL023581.1, ENSG00000226954, ENSG00000258968,
IREB2, NDUFB1, ZNF823, RPS12, PTPRT, TTC13, BRD8, UBE2R2-AS1, QPRT, HMGCR, RPS5P2, CHPF, SRP14-DT, LPGAT1, ENSG00000203804, AC006449.6, GPR156, RMP24, ENSG00000266302, C5orf34, DBIL5P, CSGALNACT2-DT, SNX2, PLA2G4C-AS1, ENSG00000232725,
RGS1, SAGE1, BRPF1, ENSG00000237982, TKTL2, TOMM40L, RNPEP, NTRK3, ADAT3, OSTC, ENSG00000229717, VTA1, HOXC13-AS, ENSG00000272657, REXO1, ENSG00000254512, STK10, EGR1, GPATCH11, RPS19BP1, TRPT1, MADD, TPI1P2, IFT25, PRR11,
EME2, METTL14-DT, PHC2, GDF11, NAB1, ENSG00000279059, CDC26, GMCL1, LINC01169, MICB, ENSG00000259338, SDR39U1, ENSG00000273961, HTR5BP, DDIAS, UBXN10, SCAF4, AC104123.1, TLCD2, RASGEF1C, TRPC6P10, THYN1, CACYBP, ANK3, GLI4,
FHDC1, LCA5L, ATP6V1D, KCNG3, PPP1CC, AC092567.1, BCL2L14, KIF18B, MT-TI, CIB2, PTPN14, DNA2, MIR2053, C1QTNF9, ALK, ZNF597, ZNF276, ENSG00000272282, AC084018.1, MLXIP, TIMELESS, RN7SL100P, ENSG00000223847, KATNB1, ZNF700,
HAGHL, AL357054.3, ANO10, ZNF503-AS2, NUCB2, ZNF704, GUSBP5, RPS4XP10, ENSG00000277099, PRKAR2B, PCK2, GALNT9, ENSG00000280893, AL138760.1, OVOL2, TMEM272, LINC02983, MARCHF2, PLEK2, RN7SL1, RHOA, MAPKAPK3, MRPS12, TRAM2-AS1, TXLNA,
SH2D7, MIR1915HG, SPIRE1, FHIP2B, RAD9A, C19orf73, ENSG00000265460, ENSG00000232212, KCTD20, ENSG00000231340, HACL1, EPHA2, LINC01217, MED17, ENSG00000229626, HMGA2, DPYS, TOR1B, KRT18P65, ZNF510, PAXBP1-AS1, RNU6ATAC32P, AL450344.3, LINC02869, MBD6,
SELENBP1, AC097358.2, WDR12, FIRRE, TMEM256P2, MTMR2, PLAAT4, LMNA, PSMD1, DPM2, OCRL, FHIT, IMMP2L, RBM3, DHX29, CBLC, ICAM1, MAPT, ELAVL1, PGM2L1, SYNJ1, AC010547.2, ZBED3-AS1, CCDC162P, ENSG00000237945,
ACAP2, ENSG00000280440, ENSG00000205412, LRIG2, ZBTB43, UGT2B10, PNN, AC027544.2, CFAP43, ARHGAP24, CRBN, PURPL, AP006621.4, SCARNA15, ENSG00000253013, THOC7, GALNT11, RBBP4, LNX2, ZNF512B, NRARP, BRWD1, MINAR1, ZMIZ1-AS1, YAF2,
LINC00489, AC107081.2, TNFRSF6B, SBDS, B3GAT3, URAHP, MTA1-DT, IP6K2, UTP6, ZNF337, LAMTOR5, ENSG00000260572, CCNE2, PDS5B, ATXN2L, ENSG00000146147, GYPB, CFAP36, CBLN3, ALOX15B, OXLD1, ZNF333, TCF4, STX10, HNRNPF,
KAZALD1-DT, DCP2, AL365436.2, PARAIL, RAB27B, IGF2BP1, BBX, BBS2, NSMCE2, OARD1, CD47, AP001107.3, AC068580.1, OXA1L, RCL1, CDK11A, IL36RN, GRAMD1A, CDC25A, JAKMIP1-DT, CYP2B7P, KIF14, RAB39A, H2AC12, TAPBPL,
SFMBT2, AL645608.8, TSPAN14, ENSG00000274086, GADD45B, TMED8, LENG9, KRT78, ENSG00000235010, ARHGAP28, GAU1, STAT1, ZNF571, ENSG00000241397, XBP1, ENSG00000234644, DMTF1-AS1, FLNB, LARP7, ENSG00000276087, ANKS3, LOC107985792, EPS8, CCN5, MIR4787,
ENSG00000250348, SETD4, RAP2A, HIRA, RPA1, MIRLET7A1HG, ZNF827, SNRPF-DT, DNAH12, TREX2, TMEM209, SNORD46, DLX1, TAF1D, ADGRG7, SMG8, ABCC12, RPSAP47, NFATC1, ENSG00000228589, CDIPTOSP, ZNF583, ACADSB, ENSG00000279344, TYMS,
RABGEF1, B3GALT9, CLDN3, PKIG, MT-TN, AADACP1, SYVN1, MIR4669, TSPAN1, AC011474.2, POP5, SMAD7, APOOL, NAPA, ADPRS, PRDM15, ENSG00000233825, BORA, RRP12, APPL1, IL1RAP, ENSG00000217862, NAPB, ENSG00000268510, AC233992.3,
AC011337.1, RNF144A, ENSG00000252096, ACTN1-DT, ENSG00000282996, PPFIA4, SMYD3, MIR5189, RTL10, AC020703.1, CYC1, DHCR7-DT, TRAF2, SPATA31D1, LOC124904478, KCNK17, SELENOH, SRD5A3, LOC105370645, CD247, BX890604.1, USP49, ENSG00000250910, SRI, HARS1,
ZNF20, ZNF441, C14orf93, ENSG00000181135, AC073389.1, ESRP2, IQCE, TIA1, H2BC11, FOXP4-AS1, ENSG00000258186, MFSD2A, ENSG00000273432, RASA1, DSG1-AS1, DTD1, F8, SLC25A10, PDK2, ZNF793-AS1, TINAG, LAMP1, PCGF5, UBR2, SP2,
C4orf36, MCM10, EIF2AK3, STRADA, ENSG00000278681, C22orf31, GMFB, NPLOC4, RUFY2, ABCB10, ENSG00000283553, MRPL9, CSTF3-DT, BPTF, LINC01641, ENSG00000255292, OTX2P2, GINM1, RPTN, FAM161B, SLC37A1, HS6ST2, LIME1, AL161938.1, PIERCE1,
RPL23A, IRX2, ARRDC4, ZNF215, AL136141.1, PDE6D, SNRPA1-DT, TTC9C, AC007250.1, PPP1R14B, C14orf132, SNRPD3, ACTR3B, RNF115, EEIG1, SUPT5H, LOC100418959, SOX9-AS1, H2AZ2, MYOM2, ALG1L9P, MT-TM, H3C5P, EHD4, ENSG00000206120,
ENSG00000250622, OGFOD3, SDHAP4, CPSF2, RN7SL168P, AL389889.1, AHSA2P, ENKUR, TMEM117, RIBC2, RREB1, FUT3, ASAH2B, CNIH3-AS2, AC009487.1, LINC01347, PDE9A, METTL26, ENSG00000273948, PDCD6, RNU6-697P, USP40, RPS15AP13, AP003472.2, IER5,
YWHAH-AS1, LACC1, MBD2, BCAS3, ITSN2, TRAPPC8, CPSF4L, TULP3, LINC02453, AVL9, SIRT4, RPL7, AP4S1, ASIP, DPH5, ENSG00000257839, EIF4E2, ACTG1, SLC30A4, MLLT1, USP18, LOC100422225, THAP12P10, EEF1DP7, ENSG00000176700,
LSM3, SSBP2, VWDE, ENSG00000224479, ARFRP1, ENSG00000227799, ANKRD33, SCAPER, PCNX3, MIS12, KCTD1, HADH, CHML, DSE, ENSG00000279827, CRLS1, OAT, ERAP1, NUP35, AOAH, FAM53B, ENSG00000205056, CSF2RA, NRN1L, RETREG3,
ENDOG, MIR8074, GGT1, ADSS1, ENSG00000253181, NTNG1, LINC02516, ARHGAP11B-DT, SLC4A8-AS1, QRICH1, AMMECR1L, UBXN4, CDYL, RNU6-800P, MTCH2, APIP, ENSG00000278020, NDEL1, NFX1, SETD3, ILF2, RPL5P16, RCC2, ENSG00000148362, THBS2,
AC025287.2, ENSG00000236643, AC004584.1, DNHD1, LYPD6B, CCNI, ATXN7L1, SIAE, RPL4, DPY19L1, ST3GAL2, ATG2A, IGSF10, MALL, ZNF664, TTLL5, TLK2, NXN, DDOST, TMCC2, DVL1, TSC22D4, EIF3J, ZNF346, ARF1,
ENSG00000267526, FASTK, GNAI2, CD68, CATIP-AS1, NFKB1, MYLK3, WWOX, LINC03040, SON, SKIL, AEBP1, SNRK, VPS53, ERCC5, LOXL1-AS1, HSPA2, AC092546.1, MT-TF, WIPF1, AL451081.1, WEE2, ENSG00000158169, SNRPB2, AC090826.2,
ORMDL1, FAM13A, NOXA1, ENSG00000282840, PPP2R2D, SLC25A3, KIAA1586, FMNL1, Vault, SNORD15A, TIAL1, ENSG00000249215, ZFR, SMG7-AS1, LINC01427, H3C12, EFNA3, DGKD, FAHD2A, ENSG00000281938, NCAPG2, SLC66A3, LINC02608, GFOD2, RHEB,
ARHGEF16, RN7SL863P, ENSG00000259843, SPRY3, ARK2N, ZC3H11A, TROAP, GXYLT2, LMTK1, MRPL38, MTF1, SPNS2, C3orf86P, RPLP0, ENSG00000272086, KAZALD1, MELTF-AS1, RN7SL411P, MIR7848, MED13, CABP1-DT, PPP1R15A, PCDHGB4, FSAF1, SOD1,
PCDH19, ELOVL1, RBM4B, HACD2, LOC101926907, FRS2, DNAJC25-GNG10, AC012150.1, ENSG00000255159, AL035701.1, NMU, MIR4727, HAUS8, KIZ, AC004895.1, PRICKLE1, MIR4441, LUZP4P1, ISOC1, DPP3, UGP2, ENPP5, RPP38-DT, ERCC1, CPEB4,
SMAD3-AS1, RNF149, H2BC13, DOK7, XPA, C21orf58, ENSG00000181222, RPS14, TNXB, DCST2, PPP4R3A, CCDC78, LOC124900430, ENSG00000271578, NR4A1, HHIP, ARL14EP, CAPN14, RAD1, ERICH6-AS1, ENSG00000262302, LOC101927687, ENSG00000279131, AL121672.1, SALL4P4,
EFNA4, OLA1, ENSG00000227398, HOXA6, SRC, LOC441887, HNRNPH3, NANOS3, KLF13, AFP, AL359081.1, FEZF1-AS1, KLK1, IPO4, GTF2IRD1P1, AL159153.1, YPEL1, ENSG00000277496, ZNF490, TUBGCP6, MAP1LC3A, ENSG00000275647, DPH2, ADCY9, EGLN2,
NBEAL2, ENSG00000269761, HSPG2, ATG4D, AREG, SLC39A2, TMEM39A, LGALS16, ADSL, HAUS7, CHERP, LOC105371824, DICER1, ARNT, CILP, ANKRD44-IT1, AC015726.1, LINC02579, RAB25, HMGB1P35, RPL21P137, ENSG00000258881, ANKRD36B, SCLY, SLC2A1,
VEGFB, CXCR2, AP003969.1, SOCS4, RNU1-19P, UHMK1, KLF15, R3HDM1, TBC1D19, NPRL3, ADGRL4, DDR1, GOPC, RPS4X, ENSG00000177418, MIR1183, PPP3CB, GPR63, ENSG00000224407, HECTD2, RAD51C, UNC93A, HES5, KLHL18, RPS15AP40,
LINC01586, ENSG00000236596, CD72, ZNF140, HEY2-AS1, PARP9, DGKZ, RNY1P9, DRC4, PLAC8, LOC124902453, WDR76, PAQR4, ACSS2, EXOSC2, AGBL5, ARHGEF26, LOC100130268, ITGAE, ENSG00000279368, RNU6-1119P, DPY30, POLR1C, ZNF84, H2BC4,
HOXC10, TFAP2C, ENSG00000241073, MAP3K7, ENSG00000258633, FLACC1, MIR4522, RPL17P52, QTRT1, TXNDC11, GRAMD1B, MTFMT, HARS2, RPS2, YBX1, RAP1B, ENSG00000250256, COL6A5, SNORA68, ENSG00000238290, PGM2, RNU6-430P, DGAT2, AC092431.1, RGS9,
TOMM20, ZNF321P, IBA57-DT, ZNF2, ENSG00000253907, ATP6V0C, PSMD9, ENSG00000261459, PPM1G, SYNGAP1, AL691459.1, VPS36, SMPD3, HNRNPA2B1, AL355482.1, PPP4R3B-DT, C9, MINDY3, ENSG00000235159, MBNL3, RUVBL2, USF1, TRIT1, PPIL6, OR5BB1P,
ENSG00000125695, SCAI, GFRAL, LBR, ST8SIA6-AS1, KYAT1, ENSG00000267278, KAT2A, COQ10B, MVP, ENSG00000278982, PRKAR2A, NAF1, PNRC1-DT, SLC44A2, NFE4, LINC02112, Z97205.2, OAZ2, LOC107986277, GATA3, ENSG00000258082, PTPN23, BRD2, C1orf105,
AKAP17A, BICD2, KIF6, MMAB, STAU2, OSCAR, SNORD12C, SBSPON, METTL17, H3P15, YTHDC1, TMEM132A, RPS3AP3, METTL25B, RPLP1, AC106028.2, TAFA4, PCK1, ENSG00000225914, PHF14, SMC1A, ENSG00000254727, ENSG00000271437, DMRT2, MIR4695,
VARS2, MAP3K10, AL162713.1, ENSG00000236200, MRPS15, GNA12, HIPK2, H3-3B, ZNF862, AC020658.2, NDUFS1, ZNF496, ROM1, ENSG00000264300, UBE3B, PLOD3, NDE1P2, ENSG00000224358, AC022007.1, XIAP, LINC02652, BAG6, AP002840.2, SMUG1, DKKL1,
IGFBP2, LOC100129434, ITGA6, ITFG2-AS1, TOP2B, AC074044.1, DECR1, PYURF, TOGARAM2, SLC4A1AP, RNA5SP204, TSNAXIP1, GRB10, ANAPC13, CHGB, RERG, POLD4, TUFT1, SNX17, EDEM1, ENSG00000237118, DIXDC1, ENSG00000265818, C17orf114, C2,
GMPPB, EBLN2, PEX19, ENSG00000248538, LOC102723364, AC008764.6, AMOTL2, ARPC5, LSM6, NINL, RSRP1, PGBD4, LINC00472, CRIP3, OVCA2, AL139237.1, ZNF619, ENSG00000280904, LRBA, ENSG00000279939, ADPGK, GCNT3, CCL26, APP-DT, AC004908.2,
ZNF721, SNRNP48, LOC105370103, HSD17B7, ATP5MF-PTCD1, GOLM2, BNIP3P47, ENSG00000198788, OR2F1, TSEN34, MIR8066, CCND3, ACOX2, ATP6V1E2, ZBTB34, ENSG00000273345, LOC100419977, RAB3IL1, LOC124903031, PRPF40A, PECR, LOC105369167, CNDP2, INCA1, DOT1L,
ENSG00000260874, LINC01241, ENSG00000256030, ENSG00000260000, GANC, SEMA3B, AP000911.1, RAB18, MRPS30-DT, G6PC3, ENSG00000237193, RN7SL220P, BCS1L, KAT8, TRAPPC12, ENSG00000269026, GNPDA1, EPB41L4A-AS3, TLCD1, NHS, IL2RA, PLXNA3, ENSG00000253395, ENSG00000258541, LINC01327,
TSC22D3, SNX14, PGGT1B, TMEM169, BRMS1, AC004156.1, PPP6R1, CFL1P1, ARL1, GAB2, CERCAM, ING3, SPSB4, HMGN2P26, PRL, PBX1, MRPL43, POP1, MIR4733HG, ENGASE, DPH7, RPL7L1P8, MCC, INPP4B, MIR223HG,
ENSG00000268186, RIOX1, ENSG00000223935, AC012313.9, FABP5, ENSG00000250357, KDELR3, RNF103-CHMP3, CDHR2, ENSG00000253794, NARF, FUT4, SPATA17, SAR1B, TTF2, ENSG00000279257, CFAP184, ANKRA2, NUP42, COL7A1, GPR107, CALU, AC103808.3, PSMD11, FCSK,
PBX3, ACSL6, ANKRD44, MIR3152, EPN1, KCNQ4, ATG4B, ENSG00000269388, TFAP4, CBX2, OSGIN2, CUX1, CDKL3, ENSG00000217746, ENSG00000267750, LANCL1, TMEM53, C10orf95-AS1, MTHFS, THAP6, CSNK1D, CCDC146, SNX9, LGALS4, AC004233.1,
SOWAHC, TMTC2, GSTO1, TNFRSF13C, ULBP3, ASS1, EFR3A, ENSG00000250458, WFS1, AC012306.2, ARIH2, PGAP3, AMDHD1, C5orf24, TAOK1, PLOD2, ENSG00000253391, PSTPIP2, AC005486.1, ENSG00000256982, ODAD4, ABHD13, ENKD1, AC211433.2, ADGRD1,
ENSG00000204055, MBNL1-AS1, ENSG00000253114, OTUB1, C5orf15, PRDM10, NEURL1B, MGAT2, AP002812.5, MTDH, ENSG00000229539, PWWP2B, ENSG00000259615, SORBS1, LRBA-AS1, ZBTB42, TRIM25, PLXNB1, BRCC3, OR51B5, ANXA9, ENSG00000229704, CXXC4-AS1, HEG1, RARS2,
TSPO, MRPL40, MPDU1, DUSP13B, UCHL3, SYT17, BLTP3B-DT, AC108747.1, USP44, ANXA4, GNA11, LHX1, SLC3A2, LINC02464, XPNPEP3, KHK, AC013356.2, MCU, SLC37A3, SPDEF, HMBOX1, NOL6, EPB41L3, PTGES2, MIR101-1,
MAGI1-IT1, TSNAX, AL157394.1, AL138767.1, ENSG00000276391, ATP13A1, AC022395.1, ENSG00000238022, ABI3BP, LOC100421122, OGT, RN7SL197P, MT1E, NSMCE3, AC007950.2, RNF145, CAPS, RIT1, MIR1915, ARL6IP4, TSR3, PALM, GAREM1, SARS1, RPN1,
LYSMD2, ENSG00000277602, AL049840.4, ABITRAM, GNB2, ESS2, APEX2, ZNF576, RPL9P3, GLYCTK, ENSG00000224727, AC006482.1, GOLGA3, RPS11, SLC38A7, AC078880.1, EP300-AS1, ENSG00000269646, RNU6-586P, ARHGEF19, MLPH, MX2, PPP1R2, FUOM, PSMC1P7,
ZBTB7A, H1-5, ARHGEF26-AS1, VDR, FKBP1A, ENSG00000179362, TGFBR3, DIP2B, ENSG00000235232, RPS26P30, AC009542.1, AP001267.1, ENSG00000277524, CCL23, ENSG00000242602, ZNF529, TLE1, CRIM1, AL031432.3, ENSG00000248996, TEAD1, AC010205.1, KLHL8, FLVCR1-DT, LIMCH1,
HES4, ABLIM3, CKAP4, COG5, N4BP1, ENSG00000216523, SEMA4B, SLC35B2, MED18, SEPTIN7-DT, AC010280.1, LINC02044, TUBB8P1, ENSG00000176222, CHMP5, SNORD88C, AF213884.3, AQP6, ENSG00000256464, MYO1B-AS1, ZBTB21, SSX13P, MIR3181, CSNK1E, SLC4A10,
PURB, DDX31, ENSG00000258230, MAP4K3, UBXN2A, CD164, GNRHR, MIR1301, ASIC1, RBFOX2, AC012313.7, MIR4500HG, ENSG00000222438, ENSG00000255270, LDLR, SMPD4BP, PDK3, GNAO1-DT, GAPDH, ATPSCKMT, ZNF684, PEX10, RNU7-180P, ENSG00000257488, ENSG00000260081,
AGPS-DT, SSBP4, CD2BP2, CCDC183, FMN1, EHF, SUCLA2-AS1, ENSG00000261439, EEF1A2, PLPP2, ENSG00000219294, ENSG00000233672, UBA3, HJV, ZCCHC2, ICE2, SEPTIN10, TZMP1, UBE2E2, ENSG00000272752, MTHFSD, TPD52, FUT8, BDKRB1, PSME3,
TENT5C-DT, VRK3, MARCHF3, ENSG00000261453, PTPN12, EIF4A3, CCDC28A, AADAT, FAM27B, AC011481.1, PCED1B, ENSG00000271949, TMEM138, LMBR1L, ENSG00000283369, RNF224, TMEM132D-AS1, CLPTM1L, NBPF15, GRK3, ARMC6, ENSG00000179038, ECT2, SNX29, AKAP8L,
DDX46, KIF4A, AK6, KMT2B, TSPAN17, AIMP2, ZDHHC18, ENSG00000223799, IGKV5-2, GNG13, SETDB2, LINC02662, LOC101928844, PPM1A, LOC124903037, CAPN13, KCNK12, ENTPD1-AS1, HSD11B1L, JARID2-AS1, N4BP2L1, RAB7A, TAF1B, TFRC, MTAP,
CLEC4OP, ATP6V0D1, MIR6781, ENSG00000282989, NEMP2, SCRIB, ENSG00000224505, RASSF8, LINC02366, RNF185, MZF1, REPS1, TXNRD3, SRP19, POLH, CENPV, DPYD, TGFB3, ZNF767P, AL589863.1, FAM107A, ENSG00000275944, LOC101928893, LINC00924, TTC39DP,
PCMTD2, PPIAP63, DNAJB4, IFT57, RFC5, KCNIP2-AS1, PDZD9, KCTD21, SUOX, TOP1, E4F1, BMP1, MGME1, PLEKHA6, ENSG00000249494, UTP3, ABLIM1, VTRNA1-1, AKR1C8, LOC124905119, MAST1, FAM50A, ANKRD40, ZNF226, SLC22A4,
TEDC2, FAF1, RNF25, SNRPA1, CACNA1E, TCF7, NDUFAB1, CTTNBP2NL, STAT5A, AC012038.1, ENSG00000227205, ZSCAN9, PMF1, BX323046.1, ENSG00000214439, ISL1-DT, SNX11, PFN4, LEFTY2, ENSG00000271484, LOC102546299, RAB35-AS1, SERF2, CD96, ELOA-AS1,
YIPF5, ORMDL2, MT1F, ENSG00000272853, EVL, TEX9, LINC00303, RNASEH2B, AL118558.3, ENSG00000176882, ZNF766, VPS25, ENSG00000272894, VCPKMT, ZNF580, CBLL1-AS1, TRBV25-1, SLIT1, SAMD12, SLC12A3, ATP2A3, GET1, TMED4, QSOX1, INTS6L-AS1,
ENSG00000257921, LAD1, GTF2A1, LINC03129, ATG10, ENSG00000267874, ACTR8, TOE1, ENSG00000254635, BUD23, ENSG00000232944, DMAC2L, MCM3AP-AS1, TESK1, SYNCRIP, SH3TC2, REV3L, DKK1, ENSG00000278852, ADGRE2, PSMB9, ICE1, AC005696.2, ENSG00000278330, PLEKHG4B,
ENSG00000273876, ENSG00000260803, ENSG00000236008, TWSG1-DT, AC097639.1, CXXC1, AC010336.3, NTM-AS3, SPINK4, IRAK4, MYBL1, MYPN, SRP14P5, ATF6, CIP2A, CEP63, PNMT, NIFK, IFRD1, RNA5SP148, ENSG00000249286, NUDT4, NKIRAS2, ENSG00000224372, ENSG00000260806,
FAM8A1, MAGOHB, JRK, NKAIN1, ENSG00000260778, TMEM256, REL, ENSG00000272273, SFMBT1, HOXB4, ZBED8, ZBTB5, SRRM2-AS1, TIPIN, MIR8065, UBIAD1, ENSG00000280091, SETDB1, ENSG00000247317, AC073283.2, SMG7, AC127002.2, PTPN2, GTSE1-DT, SEC23IP,
ENSG00000245059, FRRS1, CFD, MITF, PIKFYVE, CASP8AP2, ACSM1, HERC5, POLG, HPS3, SASH1, AL049747.1, ENSG00000278861, ENSG00000259161, CCNF, CALM1, RPRD2, AC087761.1, HEATR5A, ROCK1, ZNF680, CEP55, TP53INP2, LINC01524, NDST3,
PCGF2, ENSG00000255401, AURKB, TIGD1, FEZ2, SLC27A3, ENSG00000280671, BX284668.6, AC015908.3, ADAMTS17, KIAA0232, ANKMY2, LOC105369147, ATP5MG, PPM1E, SLC22A15, ENSG00000263620, EPS8L2, PPM1K, TTLL12, AGL, SMS, OSR2, ENSG00000262633, SACK1A-AS1,
MMADHC, UBAP2, AC005696.1, HK1, HAPSTR1, CHCHD4, WDR11, FLT3, EIF1B, HNRNPUL2, ENSG00000273142, DCAF10, CDH23, STAMBP, FRA10AC1, TTC28-AS1, AHR, PSMD6-AS1, TUBGCP4, ENSG00000279659, RPL6P25, ENSG00000253507, THSD4, TIGD5, CHN1,
KANK1, TGFBR1, ANKEF1, AC104389.2, LINC01494, DCT, PTDSS2, RWDD2A, AC010157.1, ENSG00000279576, STK17A, AQR, SFRP4, SCARA5, MYB, CLBA1, ENSG00000279346, HSPB6, UBE2G2, ANKLE2, GLUD1, BTN2A3P, ATP5PB, C1GALT1, TUBA1A,
ENSG00000251685, QTRT2, ENSG00000267179, PADI1, PPP1R12C, LOC100131496, ENSG00000217330, ENSG00000276418, EPM2A-DT, ZNF709, KEAP1, PTCD2, RNA5SP152, C1GALT1C1, TFPI2, ENSG00000283352, AC008403.3, GTF3C2-AS2, SNORD71, AL109935.1, LDLRAD4, MEF2C-AS1, TSTD3, WTAP, RIDA,
TIGAR, CLMN, ANKLE1, ENSG00000186369, ENSG00000230882, SHANK2, PMPCB, LIN37, DAZAP1, GNA15, FGF14-IT1, ENSG00000237456, GOLGA8B, HPF1, ENSG00000255432, COX6C, LRRC37A5P, ENSG00000258507, ENSG00000261864, SYNJ2BP-COX16, ENSG00000255139, ENSG00000280167, AC130343.2, MARK4, PFKM,
ENSG00000280255, PPP1R12B, TLE2, AC093249.2, PRRC2C, FSTL5, MKNK2, MSI2, ATG5, FSCN1, GDA, FITM2, CADPS2, ANTXR1, LINC01278, LINC00940, ZNF830, ENSG00000272556, ZNF32, LINC02987, APH1B, AKR1D1, ATXN7L3, RRS1-DT, KCNC1,
RAD52, TMEM183A, ENSG00000237396, AC104472.1, NKAIN2, ADGRE3, KIAA1328, GART, PHOSPHO1, SAXO2, TMEM233, LIN9, SUV39H2, COQ9, PDLIM2, ENSG00000269476, TECPR1, ENSG00000236307, ENSG00000272933, PHGR1, GSX1, PCDHB14, LOC100420403, NME4, ARHGEF10,
ELMO3, SACM1L, ENSG00000279628, ELP5, RNU7-171P, ENSG00000267166, H4C5, TMEM37, IMPA2, ZC3H12C, ZNF582-DT, GNAO1, ENSG00000234192, MAK, AC078922.1, AL391988.1, CSAD, AKAP10, H2BC14, PSPH, AC087388.1, RNVU1-34, DISC1, SH3D19, SEC31B,
C22orf46P, Z93930.2, ENSG00000253981, C19orf48P, SRD5A1, C1orf56, EFR3B, DERL2, ORC1, APLP2, ENSG00000270136, MALT1, ENSG00000224162, AP000864.1, RN7SL774P, TP53, DNAJB12, MTMR4, AC025627.1, HDAC11, MON1B, TRPM4, TAF12, ENSG00000258101, ENSG00000233008,
PDE4D-AS1, DNAJB2, ENSG00000214347, KNOP1P2, PIK3R2, ENSG00000276960, ACBD5, PICK1, BICDL2, BHLHE40-AS1, LOC101929566, GALNT7-DT, EMC1-AS1, USP43, C15orf61, LOC101927914, C1QTNF8, AL139246.1, ZNF775, AP000439.3, HPS4, RPGRIP1L, HNF1A, ST6GALNAC3, SEC24A,
MRPS25, NACC2, USP54, DENND2C, RNF38, ETV3, JUN, TRGJP, SRSF6, SMC6, POLR1HASP, DERA, ENSG00000280233, ENSG00000248161, TTLL11, ZNF18, LINC01569, BLVRA, AL683813.1, ZKSCAN2, FNBP1, CARD10, MAP4K5, MIR4670, CDK2AP1,
GSDMD, WWC2, GGCTP1, STX16, TBC1D30, YKT6, SACK1F, TRAV27, PTPN18, ENSG00000238287, MT-RNR1, DPP4, C9orf78, ENSG00000220913, AL365181.3, SNORD58B, ATP8B1-AS1, ZBTB1, UBB, C2CD2, NPAS1, KCTD7, MIR5188, NRG3, AL034347.1,
LAMTOR5-AS1, ECH1, PRSS22, ENSG00000254150, DAB2, EIF3J-DT, AC092142.2, ENSG00000274836, FAM178B, TAPT1, CAPN1, PADI2, CAPZB, ZNF552, ERO1A, TIMM17A, MZB1, ENSG00000243402, ABL1, SPEN, ENSG00000199975, GLO1, SDAD1, SURF4, ENSG00000243696,
PRICKLE2, IVNS1ABP, ENSG00000241146, ENSG00000280362, ENSG00000235108, CC2D2A, STEAP2-AS1, SLC40A1, RNU6-92P, MRPL55, AKR1C2, TRAPPC9, ENSG00000229388, AC113398.2, CDC42BPA, MAZ, TMEM167B, AC084125.4, KDM3A, NTAN1, AC016903.1, RPS20P28, ZNF10, UBTD1, RIIAD1,
IL4I1, PROS1, ATP5MFP1, LOC124900212, ABHD17C, ABCC11, RPL26L1, NDUFA13, RNU6-249P, SAP30BP-AS1, ST8SIA6, LINC01264, TRMT6, MAP6, AC022034.4, FAM227B, ENSG00000236107, SLC60A1, INPPL1, PSTK, MRPS16, AL354919.2, PITPNB, ENSG00000261215, AC069287.3,
LNCOC1, SCAF8, ORC6, ENSG00000260602, ATP5F1B, LINC01703, ZNF316, RPL23AP77, ENSG00000230718, AP006287.2, IKBIP, TMEM160, CDIN1, KAT14, ENSG00000186184, LINC03064, OPLAH, LINC00898, CYB5R1, ENSG00000246889, ENSG00000151327, KLC4, ARMC7, GRAMD2A, ENSG00000268205,
CITED4, AL360181.1, EIF3G, TAPBP, TMEM191C, PRPF40B, ZFAS1, PLPP5, GJA4, TPGS1, SH3KBP1, ZNF225, ENSG00000234193, LOC112268475, AC132825.3, KIF20B, AC087623.2, AC010809.3, MTMR9, ACSL3, AL161729.3, CDK3, ENSG00000237953, SSH2, AC008443.4,
NUDT22, RNF130, CETN3-AS1, RNU6-362P, RPLP2, IL36B, LETM2, E2F3, AC012307.1, RPL21, NLGN2, TRMT112, SNX27, KATNAL2, PDAP1, ZNF681, ENSG00000232101, AP1B1P2, AP002815.1, PTPRN, BRD3, RNY1, TNRC6B, AL392172.1, ZNF350,
ENSG00000270846, ENSG00000259784, MIR3143, STAG3L1, AL355490.2, TBC1D14, TYW3, DDX42, LSM8, CAMK1, EIF5A2, KRT7, AP3M2, FCRL4P1, PRRT1B, ENSG00000267676, GTF3C2, USP27X, CD320, IL37, TK1, TMED3, ENSG00000226330, CROCCP3, PMFBP1,
CALM2, BCL11B, ENSG00000279446, RNA5S17, UTP4, DMTF1, CARS1, HBA1, CCDC69, ENSG00000277553, CHRNE, RAPGEF1, ENSG00000283396, MIR4481, TRAPPC4, CACTIN, NR4A3, ENSG00000220804, LOC105375743, ITGB4, INF2, AL049597.2, C19orf33, GAL3ST4, ZNF417,
TRIM36, SS18L2, AC010333.3, SORBS2, TDRD7, RAB23, NR2C1, TMEM168, ENTPD4, AC091271.1, AC092574.2, RNU6-31P, PLCE1, SCLT1, NUPR1, POLR1F, MIR3973, RNF4, RN7SL3, PRKACA, SUGT1P3, BRCA2, ENSG00000225552, ENSG00000232096, P2RY1,
B4GALT1, AC064801.1, PPP1R7, AC005324.5, DEF6, TMEM11, TPMT, PLXNC1, LINC02149, ENSG00000223458, PPP1R37, ENSG00000253603, DYNC1I1, RNA5SP290, CRYM, DAZAP2, AC064807.3, ZNF665, MT-ND1, TCEANC, FSTL3, RBBP8NL, ENSG00000254680, UBE2Q1, ENSG00000270269,
AC105345.1, AL365356.3, DEFA11P, ENSG00000236703, TTPAL, ENSG00000279405, CNTNAP5-DT, AC073314.1, LINC01366, RNU6-700P, ETFRF1, AC084211.1, TNIP1, ENSG00000233933, SORL1, LINC02845, UCK1, ERAL1, ENSG00000233225, SEPTIN6, CEP85, KLK4, LIPA, MARK2P19, ZFP3-DT,
RABL2A, ISG20L2, FGFBP2, SEPSECS, CEP164, CDH13-AS2, CELF6, ENSG00000274923, ENSG00000267120, PDCD11, SNHG1, MIR4660, UTRN, RN7SL524P, TTC12-DT, CDK17, CYP3A51P, REST, CNBD2, MSH3, KLHL28, BCL2L2, AC090138.1, ENSG00000280183, CNN3,
ZNF833P, KCTD12, TIGD6, SREBF2, EI24, PSTPIP1, ZNF235, METTL9, C1orf232, WWP1, ENSG00000144455, DPH5-DT, RORC, STK3, MNT, CHRNB1, ATP2A2, ZNF562, KDM4C, LINC00615, LRRC3, AL357127.1, RNY1P16, FAM131B, CEP19,
PPM1J, ELL3, ENSG00000254498, CCDC47, CELF1, LSM10, SLC39A7, MMS22L, HEMK1, WARS2-AS1, ENSG00000272525, ENSG00000279644, ENSG00000224027, MED13L, AC134349.1, EDRF1-AS1, MAPK8IP1, ENSG00000223725, MDM4, ENSG00000212528, TRRAP, FBXO32, PSMA6, ENSG00000236514, LRRC15,
IRF9, PARP6, LOC105379327, ENSG00000254140, PRRT3, SH3PXD2A-AS1, ABCD1, COPS9, LOC105370047, RNU6-840P, ENSG00000279235, CBLIF, KCNK3, CCDC42, RAB40C, RBPJ, ENSG00000223986, INSR, H2AC4, TAOK3, ENSG00000263627, RNU6-66P, ZFAND6, ENSG00000260608, PDZD2,
LINC01115, OR9Q1, ENSG00000245910, ZNF620, ENSG00000254275, BTBD6, CPSF3, AL662884.1, CLCN1, TRUB1, SPATA31G1, ANGPTL6, TEAD4, AC027088.2, APTX, MIEF1, ENSG00000262583, RPS6, CYCSP52, PCLO, INVS, ANKMY1, ZKSCAN8, ENSG00000283064, RIOK2,
SAG, PSMD5, DOP1A, AL390719.2, TACO1, MS4A7, AC104521.1, RNU6-947P, PPP1R3D, SLC15A2, CEBPB-AS1, EGF, RNA5SP37, LRFN2, SEC23A-AS1, KLF10, OXCT1, KLHL20, CAMK2N2, MIR4731, RAB21, AC005625.1, HCG15, NIPA2, HNRNPUL1,
UGT1A1, ZNF518A, BCAT2, MIR762HG, LINC02221, FRG1BP, BBIP1, AC100830.2, GEMIN6, ENSG00000282682, RNU4-16P, MIR7976, TMEM234, ENSG00000237166, LOC124903956, ENSG00000234811, GID4, PRDM2, PKP3, ENSG00000224467, EIF2A, FBXL16, GPAA1, ENSG00000257252, KMT5A,
MLXIPL, SLC35G1, SLC13A5, RPL3, POMT2, PCGF1, DNAJB14, AC124276.1, RBM42, VKORC1L1, PABPC1L, ENSG00000273272, TMEM78, ENSG00000225370, PF4, KCTD13, ZNF230, ENSG00000235790, CATSPERD, ENSG00000281205, TBC1D16, NXNL2, SMIM26, TRAPPC2L, CDC5L,
LINC00339, EPN2, WDR31, ENSG00000231726, QDPR, AL136460.1, CDC42EP2, ENSG00000233509, PDE4A, FZR1, EXOC1, RPL13, ZFHX2, ENSG00000281010, WDR45, PVRIG, DDX56, PKD1P6, MIR1205, MIR2276, AKR1A1, AP000235.1, MKRN2, NSDHL, ADGRL1-AS1,
RN7SL22P, PCOLCE-AS1, AUP1, TESK2, ENO1-AS1, DHCR7, ZNF761, ENSG00000236380, ENSG00000266910, ENSG00000235924, TCF25, COG4, UVSSA, DDIT4, NOP2, PAM16, RBM23, MBTD1, RUFY3, CCDC43, TENM2, ZBTB12, ATAD2, EMC1, ENSG00000259060,
RPS24P12, AC084782.3, AGA, ABCD4, LOC105372988, RBM10, FNTB, AC023034.1, GUCY1B2, PRKD3-DT, ENSG00000231261, ENSG00000275646, PRPF31, PRTG, ENSG00000279119, SLC39A1, ADAM15, ENSG00000184012, SNRPG, ENSG00000237073, ARHGAP31-AS1, ENSG00000280417, ATP5MC2, LGALS8, PAX9,
UBASH3A, ENSG00000224086, TTC31, H3P3, NOP58, VPS28, DANCR, KRABD3, LRP5L, BBOF1, GSKIP, TMEM213, UNC5B, FAU, ZNF12, SHARPIN, HEATR5B, MROH5, TOP6BL, LINC03011, ENSG00000280161, RALGDS, LZTS2, ENSG00000242735, DNPH1,
NCKIPSD, ADAMTS7, HSPA1L, FN3K, ENSG00000157306, MAEA, ESRP1, ITGA1, HID1-AS1, PPM1H, AC099508.1, PAK4, FASTKD4, MKS1, MECR, HEATR5A-DT, SYT12, AC004148.1, ARFGEF1-DT, TMEM147, SPG21, AC005920.4, AC026191.1, ZNF501, GOLPH3,
RN7SL684P, TMEM248, CAV2-DT, AC012510.1, CPNE8, FCHSD1, MRPL2, SSB, MIR4471, DEDD2, GGT7, PPEF1, ENSG00000120709, MIA2-AS1, PLPP6, MMP27, P4HA3, DSCAM-AS1, CFAP410, BPGM, ZNF500, LINC01623, INHBE, MACO1, CIAO2A,
ENSG00000250961, KCNB1, USP38, ENSG00000188223, TEX30, ENSG00000254309, ERCC2, EDF1, CFB, MIR657, GRM1, CCDC86, ISG15, DCP1A, C2CD3, BAHD1, ASB16-AS1, ENSG00000263307, SKA2, SNHG10, EREG, RUNDC3A, ENSG00000254893, TIMMDC1, ENSG00000269921,
UFL1, DNAJC3, MAN2A1, ARHGEF18, AC120024.1, HSPE1P26, DLGAP5, CNOT6, KIAA2012-AS1, SLC17A7, RN7SKP35, ENSG00000279407, RELCH, BCL2L15, CDCA3, AGO2, CWH43, RNU6-1276P, ATP5F1D, ENSG00000280137, JUP, ZNF354A, AC078850.2, RN7SL413P, PIP5K1A,
BORCS5, C13orf46, AC026202.2, HDAC9, LIG4, UBL5, SPCS3, ENSG00000276179, ENSG00000230249, SAP130, ARHGAP17, CACNA1D, TMEM259, TRMT11, HOMER1, LOC124902062, GIHCG, AC123912.1, MPP3, ENSG00000226419, ZBTB17, ENSG00000267980, RNU6-425P, RETREG1, COIL,
WDR5B-DT, S100A2, TCF7L1, CASC2, SOD2, GBA1LP, RPL35A, EPS8L3, CCDC38, PSMA3, DYNC1H1, SOX14, PTPRK, ZNF202, LOC124900263, ENSG00000270177, SMARCA5, ENSG00000225173, OR1F12P, SNHG32, POP4, MBLAC1, BCL7A, SYT5, EIF3L,
AC004702.1, JAKMIP1, AC021736.1, SLF1, SNORD104, FAM117B, AC100835.1, MED16, ENSG00000261077, ENSG00000225579, FAUP4, SMIM30, BHLHE41, LPIN1, ROBO2, DENND11, MCM4, AC124067.4, AL050338.1, BBS10, RAPH1, SNRPD2, ZNF789, PRMT7, MANSC4,
AC105219.2, AL513321.2, TWNK, C8orf48, AL139246.5, AP1S3, ENSG00000261793, DYNLRB2, GLB1, CLK3, AC093821.1, ENSG00000246250, TFDP1, HERPUD2, HSDL1, AIFM2, KCNQ2, BSCL2, ARF4, LINC02747, DRD2, C17orf100, APRT, AGPS, RNF227,
UBL7, INTS4, TMT1A, REG4, KNOP1, SELENOM, LBX1-AS1, ENSG00000235491, SNORA3A, PROP1, ABCA17P, DBN1, CFAP298, SLC12A4, AL353771.1, ENSG00000204121, AIPL1, RPS9, BSDC1, FAM20C, KLHDC4, ENSG00000203441, KCNH6, ITGB8-AS1, ENSG00000275693,
AF241728.1, YPEL5, RNU7-46P, SMTN, GON4L, AL135908.1, LINC03008, HIGD2A, SLC30A5, USP7-AS1, DRC8, ADRA1B, AATBC, CRNKL1, AJUBA, GINS2, ENSG00000229862, TMEM254, TRIP10, ENSG00000279799, TMEM245, PPIAP48, NEIL2, IAH1, DYNC2LI1
